GO term: pre-mRNA 3'-splice site binding
Species: Bos taurus
Database: Gene Ontology annotations
Description: Binding to a pre-mRNA 3' splice site sequence.
Identifier: GO:0030628
Synonyms: pre-mRNA 3' splice site binding
Parent terms: is a pre-mRNA binding
Aspect: molecular function
Evidence codes: IBA biological aspect of ancestor; IEA electronic annotation

Genes annotated directly (3):
- U2AF1 (U2 small nuclear RNA auxiliary factor 1): enables, IBA
- SLU7 (SLU7 homolog, splicing factor): enables, IEA; IBA
- U2AF1L4 (U2 small nuclear RNA auxiliary factor 1 like 4): enables, IBA
